Gene set: regulation of long-term synaptic potentiation
Species: Homo sapiens
Database: Harmonizome dataset GO Biological Process Annotations 2025
Description: Any process that modulates the frequency, rate or extent of long-term synaptic potentiation. (Gene Ontology, GO_1900271)
Link: http://amigo.geneontology.org/amigo/term/GO:1900271
Set type: biological process
Association: gene-biological process associations from curated gene annotations
Measurement: association by literature curation

Genes (30):
ABL1, ADCY1, ADCY8, AGER, AKAP5, APOE, APP, ARC, C22orf39, CHRFAM7A, CYP46A1, EIF2AK4, EPHA4, EPHB2, FAM107A, FXR1, GSK3B, INS, LGMN, LILRB2, NSG1, PTN, RELN, SHANK3, SHISA7,
SLC18A3, SQSTM1, TYROBP, YTHDF1, ZDHHC2
